endothelial cell differentiation (GO:0045446)
Mus musculus, miEAA, GO Annotations indirect mature

microRNAs (23):
mmu-miR-136-5p mmu-miR-138-5p mmu-miR-148a-3p mmu-miR-150-5p mmu-miR-15a-5p mmu-miR-183-5p mmu-miR-184-3p mmu-miR-185-5p mmu-miR-19a-3p mmu-miR-206-3p mmu-miR-24-3p mmu-miR-297a-5p mmu-miR-3059-5p mmu-miR-31-5p mmu-miR-339-5p mmu-miR-344d-3p mmu-miR-344e-3p mmu-miR-410-3p mmu-miR-541-5p mmu-miR-544-5p mmu-miR-654-3p mmu-miR-669e-5p mmu-miR-9-5p
